Hereditary Hemorrhagic Telangiectasia, Type 1
Homo sapiens, Rat Genome Database disease ontology annotations

Hereditary hemorrhagic telangiectasia (HHT) is an autosomal dominant vascular dysplasia leading to telangiectases and arteriovenous malformations of skin, mucosa, and viscera. Epistaxis and gastrointestinal bleeding are frequent complications of mucosal involvement. Visceral involvement includes that of the lung, liver, and brain. The most frequent form of hereditary hemorrhagic telangiectasia maps to the long arm of chromosome 9. Hereditary hemorrhagic telangiectasia type 1 (HHT1) is caused by heterozygous mutation in the gene encoding endoglin (ENG) on chromosome 9q34. (OMIM)

Identifier: DOID:9002350
Synonyms: Haemorrhagic Telangiectasia 1; HHT1
Parent terms: is a hereditary hemorrhagic telangiectasia
Evidence codes: IAGP association of genotype and phenotype; IDA direct assay; IEP expression pattern

Genes annotated directly (4):
- PSEN1 (presenilin 1): IAGP from ClinVar PMID:25741868
- AL162586.1: IAGP from ClinVar PMID:23399955
- ENG (endoglin): IAGP from ClinVar; IAGP from OMIM; IAGP from ClinVar PMID:10625079; 28 more
- TGFB1 (transforming growth factor beta 1): IEP PMID:15907823
